Organism: Homo sapiens
Source: Enrichr library Rummagene transcription factors
Set type: gene sets mined from supplementary tables of open-access papers
Resource: https://rummagene.com/

Genes (14):
- BRIX1 (biogenesis of ribosomes BRX1)
- ATAD2 (ATPase family AAA domain containing 2)
- FLAD1 (flavin adenine dinucleotide synthetase 1)
- GEN1 (GEN1 structure-specific endonuclease)
- SMC6 (structural maintenance of chromosomes 6)
- CCHCR1 (coiled-coil alpha-helical rod protein 1)
- AHCTF1 (AT-hook containing transcription factor 1)
- SRSF7 (serine and arginine rich splicing factor 7)
- AURKB (aurora kinase B)
- POLR1G (RNA polymerase I subunit G)
- ANLN (anillin, actin binding protein)
- SMC2 (structural maintenance of chromosomes 2)
- CDC6 (cell division cycle 6)
- EXOSC2 (exosome component 2)

Set: PMC6044369-oncotarget-09-29162-s002.xlsx-TableS5A MYC Target functions-Table S5A Enriched Functions Of MYC Target Genes Related To Figure 5A MYC
Study: PMC6044369
